# Brain stem cancer

Organism: Homo sapiens
Source: Enrichr library Rare Diseases AutoRIF Gene Lists
Set type: genes associated with a disease
Resource: https://amp.pharm.mssm.edu/geneshot/

Genes (110):
BMI1, ABR, NF2, POU5F1, BAD, MYCN, SIRT1, MGMT, ACVR1, H3-3A, BCL2, HIF1A, ABCG2, GDNF, MKI67, TNF, NSF, GPI, MTOR, PRC1, NPS, HDC, ARC, BAX, PRKN,
ANG, SRC, KIT, ERBB2, GLI2, POLE, CD4, CASP8, SHH, CTNNB1, PTEN, EZH2, FAS, MSI1, CASP3, CXCL12, TSC2, PDGFB, ID1, SOX10, C6, CDR2, TCF3, GAN, ATOH1,
TERT, CDKN2A, BRAF, OLIG2, TP53, KLF4, PAX6, PTGS2, PCNA, CXCR4, CD24, VEGFA, FOXM1, FOS, TGFB1, ATM, MYC, SOX9, PDGFRB, SCT, HES1, TSC1, BDNF, APC, GFAP,
GLI1, STAT3, VHL, KRAS, GSC, HGF, IDH1, SOX2, ABCB1, CD44, MSC, NF1, BSG, EFS, CD34, PTCH1, NES, NOTCH1, SMO, PML, NTS, RHO, DCC, FGF2, ZEB1,
TF, EGFR, PROM1, EGF, PDGFRA, REN, F3, NANOG, BCR, CDKN1A
